# ArcA iModulon

Organism: Escherichia coli K-12 MG1655
Source: iModulonDB, dataset precise815
Method: independent component analysis of an RNA expression compendium
Expression variance explained: 1.32%

Member genes:
- betB (b0312): betaine aldehyde dehydrogenase [Energy production and conversion]
- betI (b0313): DNA-binding transcriptional repressor BetI [Transcription]
- betT (b0314): choline:H(+) symporter [Cell wall/membrane/envelope biogenesis]
- prpR (b0330): DNA-binding transcriptional dual regulator PrpR [Transcription]
- mhpR (b0346): DNA-binding transcriptional activator MhpR [Transcription]
- ylaC (b0458): putative inner membrane protein [Function unknown]
- gltA (b0720): citrate synthase [Energy production and conversion]
- ybgU (b4735): protein YbgU
- sdhC (b0721): succinate:quinone oxidoreductase, membrane protein SdhC [Energy production and conversion]
- cydA (b0733): cytochrome bd-I ubiquinol oxidase subunit I [Energy production and conversion]
- focA (b0904): formate channel FocA [Inorganic ion transport and metabolism]
- phoH (b1020): ATP-binding protein PhoH [Signal transduction mechanisms]
- ymfA (b1122): putative inner membrane protein [Function unknown]
- bluF (b1163): blue light-responsive regulator of BluR [Signal transduction mechanisms]
- puuA (b1297): glutamate-putrescine ligase [Amino acid transport and metabolism]
- puuD (b1298): gamma-glutamyl-gamma-aminobutyrate hydrolase [Function unknown]
- ynaJ (b1332): DUF2534 domain-containing protein YnaJ [Function unknown]
- feaR (b1384): DNA-binding transcriptional activator FeaR [Transcription]
- ydcI (b1422): putative DNA-binding transcriptional repressor YdcI [Transcription]
- ydcJ (b1423): DUF1338 domain-containing protein YdcJ [Function unknown]
- ydgC (b1607): GlpM family protein [Function unknown]
- fumA (b1612): fumarase A [Energy production and conversion]
- astC (b1748): succinylornithine transaminase [Amino acid transport and metabolism]
- yeaC (b1777): conserved protein YeaC [Function unknown]
- msrB (b1778): methionine sulfoxide reductase B [Post-translational modification, protein turnover,and chaperones]
- mglB (b2150): D-galactose/methyl-galactoside ABC transporter periplasmic binding protein [Carbohydrate transport and metabolism]
- yejG (b2181): protein YejG [Function unknown]
- mqo (b2210): malate:quinone oxidoreductase [Energy production and conversion]
- argT (b2310): lysine/arginine/ornithine ABC transporter periplasmic binding protein [Amino acid transport and metabolism]
- ndk (b2518): nucleoside diphosphate kinase [Nucleotide transport and metabolism]
- hcaR (b2537): DNA-binding transcriptional dual regulator HcaR [Transcription]
- kgtP (b2587): alpha-ketoglutarate:H(+) symporter [Amino acid transport and metabolism]
- yqeF (b2844): putative acyltransferase [Lipid transport and metabolism]
- glcC (b2980): DNA-binding transcriptional dual regulator GlcC [Transcription]
- kefG (b3351): protein required for KefB activity [Function unknown]
- feoA (b3408): ferrous iron transport protein A [Inorganic ion transport and metabolism]
- feoB (b3409): Fe(2(+)) transporter FeoB [Inorganic ion transport and metabolism]
- ugpB (b3453): sn-glycerol 3-phosphate ABC transporter periplasmic binding protein [Inorganic ion transport and metabolism]
- lldP (b3603): lactate/glycolate:H(+) symporter LldP [Energy production and conversion]
- rarD (b3819): putative transporter RarD [Function unknown]
- yigI (b3820): putative thioesterase YigI [Secondary metabolites biosynthesis, transport, and catabolism]
- fadB (b3846): dodecenoyl-CoA delta-isomerase, enoyl-CoA hydratase, 3-hydroxybutyryl-CoA epimerase, 3-hydroxyacyl-CoA dehydrogenase [Lipid transport and metabolism]
- sthA (b3962): soluble pyridine nucleotide transhydrogenase [Energy production and conversion]
- rsd (b3995): regulator of sigma D [Transcription]
- ytfF (b4210): inner membrane protein YtfF [Amino acid transport and metabolism]
- yjiJ (b4332): putative transporter YjiJ [Amino acid transport and metabolism]
- yjiR (b4340): fused putative DNA-binding transcriptional regulator/putative aminotransferase YjiR [Transcription]

Regulator: ArcA
Category: Anaerobiosis
Overlap with the known regulon: precision 57%, recall 12%
